Organism: Homo sapiens
Source: Harmonizome dataset CTD Gene-Disease Associations
Set type: disease
Association: gene-disease associations by manual literature curation
Measurement: association by literature curation

Genes (121):
LMNA, SCN10A, CASP3, KCNH2, SLC22A2, CYP3A4, FOS, CYP2D6, TNF, ABCB1, BCL2, IL6, CAT, ADRB1, NOS2, REN, SLC22A1, IL1B, CYP1A2, MAPK3, MAPK1, BAX, SLC22A3, CCL2, CYP3A5,
POMC, ADRB2, VEGFA, CYP2C9, NPPA, CASP7, IL10, PRL, ASAH1, CXCL8, RELA, CYP2C8, TP53, HCN4, ASNS, CRH, BDNF, DEPP1, WIPI1, EGR1, IFNG, CYP2C19, NUPR1, MYC, BCL2L1,
SOD1, GSTP1, SLC2A3, TAC1, PTGS2, CYP2E1, AVP, PARP1, ADRB3, CALCA, HPN, NPPB, FABP1, STAT3, FAS, CREB1, CASP9, INHBE, HTR2C, GJA1, JUN, SERPINA3, FNDC4, EGFR, LSS,
CYP1A1, SLC22A4, MAPK8, TAGLN, GNAS, GDPD3, DRD2, TGFB1, NR0B2, S100A9, HMOX1, PENK, HTR1A, GAL, EDN1, NR1I2, MPO, CCND1, ADRA2A, CLU, AGT, NPY, DRD1, NOS3, CDKN1B,
NR3C1, TH, AKT1, CREM, C3, NFKBIA, CDKN1A, EIF2AK3, NOS1, IL1A, IL2, INS, ABCC1, SOD2, IGF1, ATP2A2, NGF, DDIT3, CTNNB1, ABCC3, IL4

Gene set: Heart Block
Impaired conduction of cardiac impulse occurring anywhere along the conduction pathway. (Human Phenotype Ontology, HP_0012722)
Link: http://ctdbase.org/detail.go?type=disease&acc=MESH:D006327
